# TG(15:0/20:4(8Z,11Z,14Z,17Z)/20:5(5Z,8Z,11Z,14Z,17Z))

Organism: Homo sapiens
Source: Harmonizome dataset HMDB Metabolites of Enzymes
Set type: metabolite
Association: protein-metabolite associations by manual literature curation
Measurement: association by literature curation

Genes (34):
APOA4, CD36, PLB1, MOGAT3, APOE, LIPG, LIPA, PNPLA4, DGAT2, PNLIP, LPL, APOA1, MTTP, MGLL, CES1, LIPC, MOGAT2, PNLIPRP2, DGAT1, CEL, PNPLA3, LIPF, MOGAT1, CPT1A, CPT1B,
APOC3, LIPE, CETP, CPT2, APOA5, P4HB, SLC27A1, APOB, PNLIPRP1

Link: http://www.hmdb.ca/metabolites/HMDB43710
